GO term: polynucleotide 5'-hydroxyl-kinase activity
Species: Xenopus tropicalis
Database: Gene Ontology annotations
Description: Catalysis of the reaction: NTP + 5'-dephosphopolynucleotide = NDP + 5'-phosphopolynucleotide. The polynucleotide may be DNA or RNA.
Identifier: GO:0051731
Synonyms: 5'-dephosphopolynucleotide kinase activity; 5'-hydroxyl polynucleotide kinase activity; polynucleotide 5'-hydroxy-kinase activity; polynucleotide 5'-hydroxyl kinase (phosphorylating) activity
Parent terms: is a phosphotransferase activity, alcohol group as acceptor; is a nucleobase-containing compound kinase activity
Child terms with annotated genes: ATP-dependent polynucleotide 5'-hydroxyl-kinase activity (2)
Aspect: molecular function
Evidence codes: IBA biological aspect of ancestor; IEA electronic annotation

Genes annotated directly (2):
- clp1 (cleavage factor polyribonucleotide kinase subunit 1): enables, IEA; IBA
- nol9 (nucleolar protein 9): enables, IEA; IBA

Further genes annotated to more specific terms (1):
pnkp
